Identified interaction partners of pocket proteins from Stitch database
Homo sapiens, Enrichr library Enrichr Users Contributed Lists 2020

Set type: gene lists contributed by users
Resource: https://maayanlab.cloud/Enrichr

Genes (70):
ABL1, ARID4A, BRCA1, CASP7, CCNA1, CCNA2, CCNB1, CCND1, CCND2, CCND3, CCNE1, CDC25A, CDC6, CDK1, CDK2, CDK4, CDK6, CDKN1A, CDKN1B, CDKN2A, CUL1, DHFR, DHFR2, DNMT1, DYRK1A,
E2F1, E2F2, E2F3, E2F4, E2F5, E2F6, EID1, EP300, FOXO3, HDAC1, HDAC2, HDAC3, HDAC5, JUN, LIN37, LIN52, LIN54, LIN9, MAPK14, MCM7, MDM2, MYBL2, PCNA, RAD50, RAF1,
RB1, RBBP4, RBBP7, RBL1, RBL2, SKP1, SKP2, SMAD2, SMAD3, SMAD4, SMARCA4, SP1, TAF1, TAF1L, TBP, TFDP1, TFDP2, TFDP3, TP53, UBC
